Gene set: Uterine Diseases
Species: Homo sapiens
Database: Harmonizome dataset CTD Gene-Disease Associations
Link: http://ctdbase.org/detail.go?type=disease&acc=MESH:D014591
Set type: disease
Association: gene-disease associations by manual literature curation
Measurement: association by literature curation

Genes (569):
CGA, FOS, MAPK14, GCLC, NQO1, AR, EGF, EGFR, JUN, ESR1, MYC, BCL2L1, FSHB, CCNB1, MKI67, GDF15, GREB1, IL6, ODC1, LDHA, LCK, IGF1, HMOX1, LHB, VEGFA,
IER3, CCND1, TXNRD1, GSR, PGR, BTG2, IFNG, AKT1, FOSL2, GAS6, SOCS2, GSTO1, NCOA2, NEXN, GADD45A, ABCB1, MCM5, NR3C1, SERPINB2, UNG, GHR, RELA, COL1A1, MAPK3, MAPK1,
G0S2, CD36, PCNA, H2AX, ABCC3, ESR2, AGR2, PRODH, TNF, CDK4, ARG1, CYP1A1, RAD51, NINJ1, SERPINA3, PRL, TGFA, PTGER2, TERT, MAPK8, CKS1B, CDK2, FN1, SPRR2A, IRS1,
KRT17, CYP1B1, CCND3, CDKN1A, E2F1, ERBB2, IGFBP1, NFKBIZ, TP53, TIMP1, ICAM1, AKR1C3, FOSL1, TIPARP, CDKN1B, GFAP, CAPN2, EP300, MT1A, VCAM1, CKS2, IGFBP3, RB1, PPARG, PTP4A1,
SLC7A5, TGFB1, EGR1, STAT3, NOS2, BAX, IL1A, TOP2A, APOA1, G6PD, HMGB2, ATF2, NRP1, NAMPT, UBE2C, MCM6, CLCA1, AURKA, DDIT3, SOD2, EEF2, APRT, DUSP1, FMO1, PTTG1,
MDM2, ALAS1, MAPK11, CDH1, MMP2, GLI1, SHBG, COL26A1, IGFBP5, BCL2, CCN3, CYP17A1, JUND, LGALS3, CCNA2, PTGS2, GSTA2, MTSS1, EPHX1, GLUL, STMN1, S100A8, IL1B, NFKB1, ATF3,
CDC20, APEX1, CHUK, UGT1A1, BDNF, CCNG1, PRDX1, GH1, LAMB3, TNFRSF21, ELF3, DNMT1, KCNN4, KRT8, CDK1, EEF1G, GSTP1, LMCD1, AFP, WARS1, COL3A1, BAG1, NDC80, CYP19A1, CTNNB1,
MAPKAPK2, LEP, AREG, SNCA, SPP1, NAP1L1, HIPK2, NHERF1, CXCR4, GPR39, GMNN, BIRC5, MAPK10, MYBL2, CTSB, HMGCS1, FGF9, RPL6, LYN, ACTB, ID2, UGT1A6, C3, CAV1, PMAIP1,
FHL2, IGF1R, CASP8, ETS2, WNT5A, WNT4, POU5F1, AKR1C1, PRKCD, NFKBIA, NRIP1, E2F8, MOK, DHRS3, SNAI1, CFD, BMP7, ABCC4, HOXA10, OSR1, SESN1, GSTM1, NEDD9, NCOR1, IFIT1,
ORC4, APP, AHR, PTGER4, STC2, HSD17B2, COL16A1, ERBB3, GJB2, CD55, CRP, MAP2K1, LDHB, GSTT2, CFTR, PHGDH, EEF1A1, PARP1, VDAC1, NCF2, CDC42, PON1, PKD1, KLF8, LTF,
PTGES, ITGB3, FABP3, FST, GJA1, PFDN5, CLU, VIM, PIM1, CDKN2B, ANXA3, CDKN3, CEBPB, HSF1, CDC25B, SATB1, IL4, CYP24A1, ADIPOQ, FERMT2, SEMA3B, ZBP1, HDAC1, STAR, NCOA1,
BTG1, GAD1, BHLHE40, ORM1, KPNA3, DMGDH, GRB7, FGFBP1, ABCG2, KNL1, CYP1A2, CASP9, TH, MGP, NAT1, TNFSF10, NDUFS3, WNT11, CITED2, HSPB1, LGALS1, HPGD, UGT2B17, TRPM4, CXCL10,
CASP3, SLC40A1, DIO2, ZFP36, HSPE1, NOTCH1, CDH2, MAPKAPK3, CCNE1, PPP1R2, TFF2, ACTA2, CDKN1C, TSC22D1, AURKB, INHBA, CCL2, KISS1, SLC25A30, FGFR1, MAPK9, SLC2A3, DEK, FANCC, KLK3,
FOSB, FKBP5, DAP3, CXCL8, POLR2A, PLEC, KRT23, FGFR2, ALAD, IRF1, KCTD12, B4GALT1, MERTK, FZD5, OAS1, LBH, GADD45G, SOD1, PDGFA, CMPK2, EMB, SPC24, CD151, CREBBP, IL4R,
SLC15A2, MAPK12, CD52, GLB1, PDGFRB, MIR181D, CEBPD, CRELD2, NID2, HSD11B1, CALR, NR1I2, HSPH1, MAFF, BNIP3, MRPS6, DFFB, TRPV6, XRCC6, TACSTD2, TNFSF11, GAB1, FRZB, SEMA3C, CDKN2D,
ABCC1, FNBP1, TNFRSF11B, RPS3, HSD11B2, GPX2, GDF10, RHOU, CAPRIN1, LGALS8, THBS1, PTK2, TNFRSF25, TWIST1, CYBA, ZEB2, CLDN7, LRG1, RAC1, SPRR1A, APOB, DUSP6, SPSB1, PCSK6, GSK3B,
CCNC, BCL2L11, SLC7A11, TM4SF1, CCT3, INHA, CDK5, PGM1, RRM2, CCN1, LIPG, IGF2, MMP9, LSP1, CAT, SRGN, ANXA1, PCDH7, PSMB10, CCNB2, PTCHD4, PALLD, NME2, CASP7, RHOC,
GPX3, GNRHR, PTN, H2AZ1, COX5A, CD8A, LAMC1, BRCA1, ERCC5, PDLIM7, VDR, SERPINB5, LY6E, EIF4EBP1, SOX2, UBTD1, SELENOW, OXTR, USP18, NUPR1, OLFML3, CRYAB, RPS19, H1-0, XRCC3,
POLD1, MDK, BACH1, CCND2, TFF1, XBP1, CTSH, MITF, TNFAIP2, CAPG, TRIB3, GRB10, HGF, LCN2, SDK1, PSMA1, TOB1, GSTM3, GRB2, SHCBP1, ATF4, ABCC2, NR5A1, PDZK1, TFF3,
ISG20, DEPP1, SPAG5, GPT, ANLN, TFDP1, WIPI1, NUF2, CD14, SFRP2, TF, GATA2, ACBD7, CD44, SERPING1, PSMA2, PSMB1, CRABP2, SULF2, PSRC1, CSK, MX1, FABP4, UCP2, PSMB4,
MMP3, PLTP, RSAD2, CTSD, SHC3, SQSTM1, ASAH1, SLC39A8, TGM1, HSP90AA1, NUBP2, IL7R, CXCL12, ITGA2, INHBB, MIR134, ZFP36L1, CD86, CXCL14, NCAM1, DLGAP5, TFPI, FAS, GLUD1, LTB,
ABCD1, LY6G6C, BMERB1, XRCC5, DDAH1, LIFR, TYMS, CENPE, COL6A3, IL2, NOS1, PF4, CSF1R, CEBPA, LIG1, MAP3K8, CENPA, WNT7B, MT2A, RIPOR1, RXRA, ATG2B, TADA2A, PRKAR1B, ANPEP,
PCBP3, IFIT3, ECT2, ALCAM, BIRC3, EZH2, MAFB, SERPINB3, FEN1, ZEB1, TIMM17B, AKAP12, CAPN9, PLA2G10, CALCA, FBXL12, HBS1L, PHF7, PRKCA
